# myosin II complex

Organism: Gallus gallus
Source: Gene Ontology annotations
Aspect: cellular component
Evidence codes: IBA biological aspect of ancestor; IDA direct assay; IEA electronic annotation

A myosin complex containing two class II myosin heavy chains, two myosin essential light chains and two myosin regulatory light chains. Also known as classical myosin or conventional myosin, the myosin II class includes the major muscle myosin of vertebrate and invertebrate muscle, and is characterized by alpha-helical coiled coil tails that self assemble to form a variety of filament structures.

Genes annotated directly (1):
- MYL6 (myosin, light chain 6, alkali, smooth muscle and non-muscle): part of, IDA PMID:24072716; IBA

Genes annotated directly: part of, IBA; IEA (4):
MYH9, MYH10, MYH11, MYL12B

Genes annotated directly: part of, IBA (18):
A0A8V1APT6, CALM2, CALML3, CALML4, CETN3, MYH15, MYH1B, MYH1C, MYH1F, MYH7, MYH7B, MYL1, MYL12A, MYL3, MYL4, MYL9, P13538, P29616

Identifier: GO:0016460
Parent terms: is a myosin complex
Child terms with annotated genes: muscle myosin complex (3)
